negative regulation of extrinsic apoptotic signaling pathway via death domain receptors
Caenorhabditis elegans, Gene Ontology annotations

Any process that stops, prevents or reduces the frequency, rate or extent of extrinsic apoptotic signaling pathway via death domain receptors.

Identifier: GO:1902042
Synonyms: down regulation of extrinsic apoptotic signaling pathway via death domain receptors; down-regulation of extrinsic apoptotic signaling pathway via death domain receptors; downregulation of extrinsic apoptotic signaling pathway via death domain receptors
Parent terms: is a regulation of extrinsic apoptotic signaling pathway via death domain receptors; is a negative regulation of extrinsic apoptotic signaling pathway
Regulates: negatively regulates extrinsic apoptotic signaling pathway via death domain receptors
Aspect: biological process
Evidence codes: IBA biological aspect of ancestor

Genes annotated directly: involved in, IBA (4):
- tag-120 (Transmembrane BAX inhibitor motif-containing protein 4)
- xbx-6 (Protein lifeguard 1-like)
- Y42H9AR.2 (Protein lifeguard 2)
- C44B11.1 (Fas apoptotic inhibitory molecule 1)
